Organism: Homo sapiens
Source: Enrichr library Virus-Host PPI P-HIPSTer 2020
Set type: human proteins that interact, or are predicted to interact, with a virus or viral protein
Resource: http://phipster.org/

Genes (105):
EIF2A NPM1 YWHAH ARHGEF4 CDK2 ACTB C1R NOTCH1 EP300 SELP CSNK2A1 STAT1 LILRB2 CFHR5 MASP2 YWHAB YWHAQ BRCA1 SEZ6L2 SEZ6 SELL YWHAE SQSTM1 TPO C4BPA
VCAM1 C6 CFB CUL3 VCAN SOS2 MAP3K2 STAT3 SUMO2 SRC ICAM1 VSTM2B CD46 BAG3 CUL1 APOH BLK EGFR ITSN1 SRPX TAPBP ATP1B1 ESR1 CSNK2A2 F2
KLK2 SMURF1 CTNNB1 VARS1 GSK3B F13B TRIB3 CFHR1 C2 CFHR3 C1S CSMD3 KLK5 C4BPB ACTA1 RAD23B ICAM2 CUL4B MDM2 ITGA4 SUSD4 PRSS3P2 CD8A CFHR4 UBD
TERF1 UBC FBLN7 ELAVL1 APP YWHAG ATM CD55 YWHAZ SEZ6L PAPPA2 GRB2 SVEP1 NMT1 FN1 LILRB1 TRIM28 CSMD2 CR2 SFN SRMS PFAS CFH TARS1 SELE
GABBR1 CSMD1 TERF2 TP53 CFHR2

Gene set: Echovirus E12 polyprotein
